pyridoxal phosphate catabolic process (GO:0032361)
Homo sapiens, miEAA, GO Annotations indirect mature

microRNAs (8):
hsa-miR-25-3p, hsa-miR-3121-3p, hsa-miR-324-5p, hsa-miR-331-3p, hsa-miR-4480, hsa-miR-4662a-5p, hsa-miR-5692a, hsa-miR-95-5p
